# regulation of endopeptidase activity (GO:0052548)

Organism: Drosophila melanogaster
Source: FlyEnrichr library GO Biological Process 2018
Set type: genes annotated to a Gene Ontology biological process

Genes (35):
Acp76A, CG42486, CG43366, hbs, nec, Reck, REG, Spn100A, Spn27A, Spn28B, Spn28Da, Spn28Db, Spn28Dc, Spn28F, Spn31A, Spn38F, Spn42Da, Spn42Db, Spn42Dc, Spn42Dd, Spn42De, Spn43Aa, Spn43Ab, Spn43Ad, Spn47C,
Spn53F, Spn55B, Spn75F, Spn77Ba, Spn77Bb, Spn77Bc, Spn85F, Spn88Ea, Spn88Eb, Timp
